Set: lymphoid tissue
Species: Homo sapiens
Database: Harmonizome dataset TISSUES Text-mining Tissue Protein Expression Evidence Scores
Description: Tissue that is particularly rich in lymphocytes (and accessory cells such as macrophages and reticular cells), particularly the lymph nodes, spleen, thymus, Peyer's patches, pharyngeal tonsils, adenoids, and (in birds) the Bursa of Fabricius. (BRENDA Tissue and Enzyme Source Ontology, BTO_0000753)
Set type: tissue
Association: protein-tissue associations from automated text-mining of biomedical literature
Measurement: association by text-mining

Genes (1648):
CD4, IL2, FOXP3, HLA-B, CD79A, CD40, CD19, CD86, IL4, TNF, CD5, HLA-A, CD40LG, CD80, NCAM1, CTLA4, PRF1, CD69, IL2RA, ICAM1, CSF2, HLA-C, CCR5, IL10, GZMB,
TRAC, FASLG, IFNA1, THY1, TP53, LCK, CD38, CD34, CCR7, B3GAT1, CD27, CD276, TGFB1, IL1B, CD83, ITGAM, BCL6, CD44, BCR, ALB, IL6, KLRK1, ERBB2, TBX21, TLR9,
IL7R, CD68, MBP, CXCR3, TNFSF13B, CXCL10, CD1D, CD7, HLA-DRB1, NELFCD, CD22, ITGAL, B2M, TLR4, PTPRC, RAG2, IL17A, CCL3, INS, CD58, IL7, CXCL9, TLR2, RAG1, SELL,
AICDA, GATA3, CD209, TLR7, IL1A, CCL2, ITGA4, VCAM1, HLA-E, MOG, SYK, KLRD1, LYZ, STAT3, MYD88, BTK, IL5, PAX5, KLRC1, ERVW-1, CCND1, STAT6, SRC, TFRC, CXCL12,
IDO1, CCL21, SMUG1, STAT1, ITGAE, CASP3, TG, ADA, CCR6, TNFRSF1A, REL, PGR, CD247, KLRB1, ESR1, IL15, PMEL, BCL2L1, CCL5, AKT1, KLRA1P, TLR3, IFNG, CCL19, ANXA5,
NCR1, CD33, TIA1, TNFRSF18, FLT3, LTA, CD48, ACP3, STAT4, DNTT, CD79B, IL3, CCL13, FYN, TNFSF10, CRP, BAX, HSPD1, NFAT5, CXCR5, CCL17, GZMA, VAV1, ICAM3, TSPO,
IRF4, CD52, CXCL13, KLK3, FUT4, ZNF135, CASP8, FTH1, VEGFC, CCR2, LAMP1, ALPP, ALPG, ALPL, JAK3, BCL2, LYN, CD1C, EGFR, CDKN2A, CD70, HRAS, CD8B, CDH1, OAT,
MALT1, ALK, IGHV3-30, PDLIM7, SH2D1A, FN1, MLANA, MICA, KRAS, NOTCH1, JUN, SCN10A, CCL4, TNFSF9, CCL22, PTPN11, CD6, IL18, PAX2, FTL, MUC1, ATM, HLA-G, TNFRSF1B, IGHV5-51,
TF, CCL20, CD2, BCL10, CIITA, TSLP, HSPA4, CCR3, LCP2, MMP9, JAK2, PNP, IGH, CD3G, IL21, TCF3, PCNA, SELE, CXCL8, NFKBIA, IFNB1, ITK, MADCAM1, MTOR, HBA2,
IL13, HBA1, CCR1, MAGEA3, FCGR2B, CXCR4, KIR3DL1, KIR2DL1, PTPN3, LY75, BCL2L11, DCT, MPO, PDPN, BIRC5, FCER2, PTPN12, MRC1, CR1, LTBR, F8, GNLY, PTPRD, IGHV3-9, IL22,
MYC, KIR3DL2, LAG3, PLCG1, TNFSF4, ASRGL1, CD8A, CARD17P, NR3C1, LAT, MRAP, AIRE, DHDH, CD72, SOD2, CXCL11, PDCD1, RELB, TYR, MIF, PARP1, OSTC, KLRG1, CD1B, CD24,
IGLV7-43, H2AC20, H2AC18, H2AC19, HPRT1, VEGFA, GLB1, TCL1A, IRF1, KIR2DL2, IFNA2, HLA-DPB1, CD28, IGHV4-39, ITGB2, CDR2, POMC, ABL1, CD226, PTGS2, HLA-DMA, KIR2DL3, GNG8, BTLA, TNFRSF13C,
NT5E, RBP3, CD81, AFP, CD163, CLEC4C, JAK1, CD3D, KLRC2, SST, RELA, CSN1S1, PTEN, MBTPS1, IRF7, MMP2, FADD, DPP4, NRAS, CD9, CAT, RORC, SELP, CTSD, EBF1,
LGALS1, TAL1, APP, IL23A, SAG, GCG, APOBEC3G, GRB2, GOT1, GOT2, FOS, CTSS, CDR1, HLA-DRB5, TYROBP, PRNP, CR2, CARTPT, ACKR1, BIRC3, GYPC, CD46, CD244, PDCD1LG2, PPBP,
S1PR1, CD55, GSTA2, TAT, CBL, BLNK, GBA1, NT5C, GSTA3, GSTA1, GSTA4, TAPBP, CD59, ETS1, CXCL1, EOMES, EDA, C3, IL2RG, ICAM2, LTF, TRIAP1, IL12RB1, IGF1, POU2AF1,
IRF3, KRT20, SOCS3, CX3CR1, ACTG1, MICB, TCHH, TLR1, AFF2, LAMP3, FER, CD37, TLR5, HSP90B1, RIGI, CCR8, ENO2, XIAP, TNFSF8, MDM2, PRKDC, LGALS9, CDKN1B, SLAMF1, BCL3,
CALCA, CASP9, RUNX1, HMGB1, HLA-DRB4, S100A9, DCK, TLR8, CALR, CCL25, AHR, ITGA5, CABIN1, FCGR1A, CD74, ETV6, CCND2, LGALS3, APOE, VIL1, TMPO, GSTM1, IL1RN, CCND3, CDKN1A,
CCL4L1, LMO2, CTSC, NOD2, PIGA, LYVE1, WT1, GPX1, ACTB, IL16, KITLG, C5AR1, CCL4L2, TERT, CD200, NOS2, DLL1, IL12B, PRDM1, MYO1G, NBPF10, WAS, PLCG2, CXCR6, ICOSLG,
ITGA2, LEF1, CREB1, GUSB, CARS1, MKI67, GPX4, RET, GSTT4, CDK2, HDAC9, GSTT1, FSCN1, SOCS1, MAPK8, SELPLG, PRTN3, ABCB1, GAD2, GPX5, H2AX, HSP90AA1, PREB, CHL1, SLC6A7,
RBPJ, CDK4, TRAF3, NFATC2, ULBP1, NFATC1, CTSB, CXCR2, RNASEH2A, HNF4A, DNAH8, TRAF6, IL9, ACE, CD207, CD274, TYK2, TXN, TIMP1, IL4R, AOC3, IFNGR1, PHYH, CSF3, CD160,
CD47, PTPN22, NPS, CCL11, ARG1, SCARB2, SIRPA, RAC1, CCL8, CD36, SPP1, RAC3, CXCR1, RASGRP1, ULBP2, MYB, CSF1R, CDA, PTGDR2, H3-3B, H3-3A, FOXN1, H3-7, CXCL16, RAE1,
VIP, CADM1, HLA-DQB3, TRAF1, TNFRSF14, SLC35B2, TNFSF18, GLIS2, THPO, CCL7, TSHR, TK1, CCL18, CLEC4M, SCARB1, IFNAR2, PLAU, TTR, MX1, SPIB, BST2, CALM1, CHGA, RFXANK, CRLF2,
DECR1, PPARG, MLH1, GAPDH, F3, MIB1, RUNX3, FOXP1, KRT19, XRCC6, CALM2, CALM3, SPI1, LEP, FSCN3, FSCN2, PLEK, TGFB2, TAC1, CX3CL1, CD63, CCL27, CCL1, MSH2, LTB,
XRCC1, ITGAX, XBP1, CD82, FOXP2, NPM1, PRKN, KRT7, FCER1G, TYMS, SPN, MMP7, DNMT3B, PRL, TICAM2, GJB6, LMNA, INSR, STAT5A, TARP, MGAM, CXCL2, CISH, CENPV, IRF5,
HP, HMOX1, RB1, IL27RA, ZBTB7B, HPR, IL6R, SIGLEC10, BCL11B, TNFRSF13B, GGT1, IKZF1, F2, EZR, MMP11, FYB1, CDK6, RNASE3, TNFRSF8, INPP5D, PRSS3, CTNNB1, ELANE, AKAP17A, GPR15,
SOS1, AR, PTH, LPO, MET, TNFSF11, SYP, EPCAM, CARD11, SDC1, KLHL27, ID2, MAGEA1, HLA-DQB1, CD180, HLA-DQA1, TNFRSF11B, LDLR, SATB1, CYP1A1, EZH2, FCGR2A, TIMD4, LILRB1, UNC13D,
PHB2, BMI1, NGF, PLP1, PLG, G6PC2, CDC42, HBE1, PSMB10, IGHV4-34, VDR, FCGR3A, FLT1, PTGER4, KRT5, PIDD1, FOLH1, TPO, TRIM37, CD200R1, GFI1, FUT7, BRCA1, UNG, SRSF1,
DNMT1, GSTP1, CTSL, SAA1, SLAMF6, ICOS, BACH2, CNTN5, NLRP3, BSG, RAF1, CARD9, CCR4, MAPK14, APOLD1, PPIA, STAT5B, PBX1, ACOT1, DSG3, HPSE, VWF, IVL, CD84, CD1E,
EBAG9, EPO, TGFBR2, LY6E, MMP3, HIF1A, PIK3CD, P2RX7, LGALS7, MS4A1, ZNF185, CLEC10A, ODC1, NDUFA5, TLR6, CLEC2B, MSN, NGFR, ULBP3, IFNA17, SRY, HECA, SAMHD1, TOP1, NBPF8,
TRIM21, CRNN, PLA2G1B, MIR21, TLX3, ORAI1, STIM1, CP, PRAME, SMAD3, TYMP, FLT4, MMP1, TNFAIP3, STAT2, PDC, IGHV1-2, SKAP1, IFNA21, KLF10, EGR1, ITGB3, GPI, IL27, LY9,
UNK, STX11, WDR11, LYL1, GZMK, ERCC2, BLK, IL31, PTPN6, BATF, IFNAR1, IL1R1, HAMP, HRH2, SEMA4D, ESAM, TLX1, BATF3, KRT14, ZHX2, ANKRD11, HCK, MECOM, TXK, STK16,
TMEM11, SERPINB3, TIMP2, RDH11, TNFSF14, CSK, FHIT, CMA1, CXCL5, MAP4K1, XCL1, CD1A, KCNN4, MAPK3, NOTCH2, FKBP1A, TCF12, HMGA2, ITGA6, NAAA, NRP1, CCNT1, IL33, C1R, ADRB2,
SLC5A8, PDE4A, YY1, NFKB2, LY96, CTRL, HBZ, FGR, LAIR1, SLC2A1, SLC3A2, NOTCH2NLA, ID3, PTPA, CLEC3A, DHFR, RAB27A, MAF, HDAC1, CLEC6A, ERCC1, EVPL, SIGLEC7, ZBTB16, ITGA2B,
CD99, EBI3, AGO2, PTER, PGK1, LIG4, PDCL, ANK1, PROM1, CCNB1, CLEC4A, GSK3B, EPOR, NECTIN2, TNFRSF6B, MAPK1, IRF2, TMSB10, C1QBP, IMPDH1, PGM3, IRF6, CNTN2, EGR2, PDGFB,
SMARCA2, CDK9, BCL11A, NPB, ANXA1, NFKB1, FCRL4, TFDP3, NUP214, AIFM1, MDC1, MIR17, G6PD, CTSA, CD53, SKP2, SWAP70, FGF2, TIPARP, ALYREF, APRT, CEACAM1, APAF1, DPT, PDGFRA,
MUC2, IKBKB, ERAP1, C3AR1, HSPG2, GIMAP5, KLRF1, JAG1, DIABLO, IRF8, CTSG, FXYD5, MS4A2, IL32, RDX, NFKBIB, ART1, SERPINB1, MMP10, MIR146A, KLF2, H2BC7, H2BC4, CDK1, TNC,
NOD1, DOCK8, TIGIT, DHODH, GAST, SMAD2, MAG, TRAF5, STAC, LMO1, PF4, CANX, AXIN1, NFIL3, POLR1D, KMT2A, TMEM132D, MCM8, SEBOX, S100A4, SEPTIN4, TRIM5, CLPS, PI3, ATP2C1,
CYP2E1, FBXW7, ADK, XCR1, PPIG, HSPA8, IL2RB, CSF1, MGAT5, RP9, HBEGF, CA9, XRCC4, CD3E, WNT3A, MB, HSPE1, MGAT4C, ARHGAP45, DOCK2, BIRC2, MUC5B, MSLN, SPG7, FOXO1,
CEACAM8, MTHFR, SMAD7, KLRC3, FAS, CLEC9A, CAV1, FGFR1, GSR, LAP3, TNFRSF9, SMAD4, TGM2, LRRC32, MMP8, CREBBP, GZMM, APOH, ALCAM, BRCA2, AK5, BECN1, ANPEP, CYCS, SLC17A5,
MIR223, TMSB4X, CYGB, TNFRSF21, CDSN, BCL2A1, RO60, PIM2, F9, LILRP1, ADAM17, SLURP1, CRTAM, JUND, PFN2, CNR1, RGMA, FIP1L1, SERPINB9, HDAC11, TCF7, PTHLH, KRT8, RARRES2, MFGE8,
IRAK4, XRCC3, DLL4, KRTAP1-3, CAMP, CMKLR1, SERPINA2, PPY, FCGRT, UNC93B1, DPYD, LILRA6, SPTA1, CCL3L1, GGT2P, THBS1, BAGE2, IGF1R, UEVLD, CCL24, S100A8, KRTAP1-1, IKBKG, ISG15, GADD45A,
ABO, PXN, IFNL3, CTSE, PFN1, LATS1, MSH6, RIPK1, SHPK, PTS, CTCF, NANP, DAPP1, ISG20, CEACAM5, HFE, PIGR, ITGB7, DCLRE1C, DOCK5, GP2, DICER1, TPT1, TNFRSF25, IL11,
HDC, MNT, FUT2, GLS2, PGM1, SP1, IRAK1, FGF7, CRH, SERPINH1, PDGFRB, IGF2, PKM, PCLAF, MLLT1, CRKL, LAIR2, IGHE, XPC, RAD51, GRHL1, GLYCAM1, GCSAM, LARS1, USH2A,
TPMT, DLK1, MRE11, IL12RB2, GZMH, RGS1, SMPD1, WARS1, IL10RA, FLNC, CFLAR, PDXK, SGPL1, VEGFD, RFX1, FBLL1, CHIT1, MPL, FGL2, LILRB4, JCHAIN, PFN4, CACNA2D4, LTB4R, IFNL1,
RPS6KB1, MNX1, CDX2, APCS, CASP10, HAVCR1, MCF2, SOX11, GLS, ADGRE5, MCAM, TCF4, RNASE1, TNS1, RFX5, FGF1, THBD, LAT2, VIPR1, S1PR3, CLEC7A, CSF2RA, PIK3CA, SH2D2A, GAB2,
MEN1, LSP1, IL18BP, CASP2, HOXD9, KDR, ACHE, TNFRSF10B, BCHE, ALOX5, CYLD, PVR, XPA, NPY, TYRP1, FURIN, DNMT3A, WAPL, TYRO3, TNFSF15, PTPRJ, EIF2AK3, SHKBP1, TAP1, CRK,
ITGB1, KIR3DL3, EGR3, VAV2, GLA, LOXL1, RAC2, IGKV1D-42, LGALS4, RHD, IL23R, POU2F2, IFT122, PSCA, OGG1, LIG3, SPART, PPIB, SERPINA5, HOXA9, ADCY2, TPBG, APOA1, FANCA, IL18RAP,
RASA1, AXL, MERTK, GFAP, SLA, PTGDS, SH2B3, H2BC26, H2BC18, H2BC9, TADA1, H2BC5, GATA2, DSG1, MTA1, RFXAP, IGHV1-69, MMP14, SERPINB6, H2BC1, REV1, PMS2, H2BC8, YME1L1, ESR2,
PDE7A, IFITM1, ETS2, BDNF, HRH4, EPX, FMR1, MARCHF1, SART1, FLG, NKX2-1, DYNLT1, AHCY, JAG2, MMP12, OSM, CORT, RAD50, HYLS1, BANF1, CAMKV, IL33R, H2BC6, H2BC10, TRIM45,
TSC22D3, S1PR4, RASSF1, STXBP2, ATG5, SCGB2A2, PSMA7, ADAM22, SP100, LAMP2, TRAF2, TFG, MAGEA4, XPO1, PIGT, CHEK1, CIB1, TEC, PIM1, MAPK9, SNRNP70, FCRL3, FCMR, TRADD, EPHX1,
NOTCH4, IGFBP3, TBX1, HDAC7, EPHA2, DNASE2, CASP6, ATP4A, APOB, OR10A4, ATP12A, HLA-DQA2, LEPR, NOTCH3, AGER, TREM1, DNM2, S100B, PTCH1, KIR2DS4, ERBB3, MEFV, ANXA2, ADAM10, HMGCR,
SLC11A1, PAG1, CD101, CFP, AQP4, NUCLEOLIN, MMP13, SPHK2, ELAVL1, PNMA2, RETNLB, KNG1, SP6, IL17RB, CCL15, MMUT, SIRT1, SERPINA9, UTY, EFNA5, CFH, CNST, PTPN2, RMND5A, SORBS1,
LDHB, SKP1, CYP1B1, ID1, IFI30, H4C3, H4C2, H4C1, H4C6, H4C5, H4C4, H4C12, H4C11, H4C9, H4C8, H4C15, H4C14, DAXX, H4C13, EWSR1, MTAP, H4C16, LOX, DKK1, NBN,
MYCL, BANK1, TLR10, IRGM, SERPINC1, HDAC2, CREM, BIRC7, DNASE1, CAMLG, TICAM1, MAGEC1, DAP, NF1, STING1, CD93, HDLBP, ZEB1, B4GALT5, CYP2B6, TNFSF13, YBX1, PRSS16, RRM1, GP5,
RNGTT, GRP, DAPK1, GYPA, SERPINA4, DMD, IDS, FLNA, CDKN2B, CD96, FKBP4, DEFB4A, SFTPD, ASNS, C1GALT1C1, TBP, FECH, CDH2, UMPS, SH3BP2, EIF4E, LONP1, S1PR5, TGM4, MGMT,
CASP7, SOCS2, KRT18, FGF19, SOCS5, TACR1, GSTM2, SRGN, CFB, EIF4EBP1, PPARA, PDE6D, GADD45B, FANCC, SLAMF7, TSC2, IL26, FCRLA, CD14, NIT1, EIF3A, CD300A, STIM2, PROS1, HLA-F,
HCG4P11, STAB2, CHST4, FCRL5, HVCN1, LYST, ZBTB32, NEU2, VAV3, CTTN, NFATC3, TIMP3, PALLD, NPTN, NOS3, NUP98, HSD17B10, SRPRA, PRRC2A, TP63, FCER1A, CSF3R, GHR, HK1, NME2,
AIF1, CYP2D6, DUT, RNASEL, SDC2, SOX4, LAD1, NFKBIE, RHCE, EP300, SIL1, CTAG2, CXCL14, TFE3, SLC5A7, SERPINE1, IL22RA1, ANG, MAVS, LILRB2, CCR9, ABCG2, ZAP70, PCCA, MYCN,
NUP153, NEDD9, ABCC1, EIF2AK4, TIAL1, BCAR1, UMOD, HPGDS, MCL1, NOG, TOB1, VIT, GKN2, PHLDA1, RAD21, PIP, TNFSF12, IMPDH2, TGFBR1, IAPP, IKZF3, LUM, DCLK3, GPR183, TNFRSF4,
TGFB3, HCLS1, MCM7, AQR, TNFAIP8, PRLR, COL18A1, ATL2, IL17RA, SART3, PTK2B, PRKD1, CLEC4E, CEACAM6, GPR176, IGBP1, SMARCA4, MUC6, APC, PSMB11, RARA, CTSH, ZP3, UGCG, PGLYRP1,
SHMT1, COL17A1, PPARGC1B, FCRL1, CA2, ITPR1, AIM2, SERPINA1, IGHG1, NCF1, CYP2D7, IZUMO1R, RIPK2, STMN1, ITGA3, FERMT3, STAP2, INSM2, HRH1, PKLR, PAEP, VPREB1, NLRC4, GIMAP4, FBXO8,
BID, SIGLEC9, MAPT, CLTC, PIK3CG, PTPRCAP, RAB3IL1, ARHGEF1, LDHA, ATR, GTF2I, SEMA4A, MATK, SLK, CLEC4G, LIG1, FANCD2, CCL26, IFNGR2, VCL, POU2F1, FOXO3, HLA-DPA1, MBL2, MECP2,
NFATC4, PAK1, SAA2, PROK2, ACKR3, RNASE2, GRAP, P2RY8, ERCC5, CLEC2D, ENTPD1, TOP3A, DGUOK, AFF1, CCL16, GPR162, SPHK1, SIGIRR, TNFRSF17, DHCR7, PROX1, MAGEA10, GNRH1, CHST2, ERAP2,
TH, IL13RA2, IL18R1, ACTA1, CYTH1, KHDRBS1, CCL23, KIT, PDCD4, CTSK, MSMB, IGHJ6, LRPAP1, PEBP1, DPP8, CORO1A, ST6GAL1, IL21R, NECTIN1, CNR2, HSPA9, MPIG6B, TAL2, CFTR, PPT1,
MYBL1, CAST, MAEA, FKBP5, NLK, GYPE, SOX2, DDIT3, CCRL2, HBB, TFPI, RAET1E, BAG1, SP3, JUNB, HNRNPLL, IFNE, P4HB, C4A, CYP1A2, OPRM1, ARID3A, GPC3, JMJD6, ATF2,
DDX19B, ITPR3, DEK, CYP27B1, SLPI, DROSHA, LCN2, IRX2, HMMR, IL15RA, PLVAP, BST1, LGMN, CTSW, TET2, TERF1, ADSL, HRK, AKAP13, CXCL6, NDUFAB1, CSN2, ASXL1
